Gene list: pseudouridine synthesis
Species: Homo sapiens
Database: Harmonizome dataset GO Biological Process Annotations
Description: The intramolecular conversion of uridine to pseudouridine within an RNA molecule. This posttranscriptional base modification occurs in tRNA, rRNA, and snRNAs. (Gene Ontology, GO_0001522)
Link: http://amigo.geneontology.org/amigo/term/GO:0001522
Set type: biological process
Association: gene-biological process associations from curated gene annotations
Measurement: association by literature curation

Genes (17):
- PUS3 (pseudouridine synthase 3)
- RPUSD4 (RNA pseudouridine synthase D4)
- TRUB2 (TruB pseudouridine synthase family member 2)
- PUS7 (pseudouridine synthase 7)
- NOP10 (NOP10 ribonucleoprotein)
- PUS7L (pseudouridine synthase 7 like)
- GAR1 (GAR1 ribonucleoprotein)
- NHP2 (NHP2 ribonucleoprotein)
- TRUB1 (TruB pseudouridine synthase family member 1)
- PUSL1 (pseudouridine synthase like 1)
- NAF1 (nuclear assembly factor 1 ribonucleoprotein)
- DKC1 (dyskerin pseudouridine synthase 1)
- RPUSD2 (RNA pseudouridine synthase domain containing 2)
- PUS10 (pseudouridine synthase 10)
- RPUSD3 (RNA pseudouridine synthase D3)
- RPUSD1 (RNA pseudouridine synthase domain containing 1)
- PUS1 (pseudouridine synthase 1)
